Organism: Rattus norvegicus
Source: Gene Ontology annotations
Aspect: biological process
Evidence codes: IBA biological aspect of ancestor; IDA direct assay; IEA electronic annotation; IMP mutant phenotype; ISO sequence orthology; ISS sequence or structural similarity

Genes annotated directly (11):
- Ptprz1 (protein tyrosine phosphatase, receptor type Z1): involved in, IMP PMID:12684467
- Rap2a (RAP2A, member of RAS oncogene family): involved in, ISO
- Nedd4 (NEDD4 E3 ubiquitin protein ligase): involved in, IDA PMID:20159449; IBA; IEA; ISO
- Gsk3b (glycogen synthase kinase 3 beta): involved in, IMP PMID:15652487
- Lzts1 (leucine zipper tumor suppressor 1): involved in, IMP PMID:15703396; IBA
- Nsmf (NMDA receptor synaptonuclear signaling and neuronal migration factor): involved in, IMP PMID:18303947
- Sdc2 (syndecan 2): involved in, ISS; ISO
- Robo1 (roundabout guidance receptor 1): involved in, IMP PMID:11779479
- Sipa1l1 (signal-induced proliferation-associated 1 like 1): involved in, IMP PMID:15703396
- Syne1 (spectrin repeat containing nuclear envelope protein 1): involved in, IMP PMID:15541315
- Kndc1 (kinase non-catalytic C-lobe domain containing 1): acts upstream of or within, ISO | involved in, IBA

Genes annotated directly: acts upstream of or within, ISO (8):
- Chrnb2 (cholinergic receptor nicotinic beta 2 subunit)
- Nr2e1 (nuclear receptor subfamily 2, group E, member 1)
- Pqbp1 (polyglutamine binding protein 1)
- Chrna3 (cholinergic receptor nicotinic alpha 3 subunit)
- Skor2 (SKI family transcriptional corepressor 2)
- Grin1 (glutamate ionotropic receptor NMDA type subunit 1)
- Stk11 (serine/threonine kinase 11)
- Neurog3 (neurogenin 3)

Genes annotated directly: involved in, IBA (4):
Hecw1, Kctd12, Efhc2, Hecw2

Genes annotated directly: involved in, IEA; ISO (4):
- Adgrb3 (adhesion G protein-coupled receptor B3)
- Sarm1 (sterile alpha and TIR motif containing 1)
- Sema4d (semaphorin 4D)
- Tnik (TRAF2 and NCK interacting kinase)

Further genes annotated to more specific terms (80):
Ache Actr2 Actr3 Afdn Akap5 Anapc2 Ankrd27 Baiap2 Camk2b Caprin1 Caprin2 Cask Cdkl3 Cit Cttn Cul7 Cux1 Cux2 Dbn1 Dhx36 Dlg4 Dnm1l Dock4 Dpysl5 Eef2k
Elmo2 Epha4 Ephb2 Fbxo31 Fbxw8 Fzd4 Gorasp1 Gprasp3 Grip1 Hdac6 Id1 Il1rapl1 Ilk Itpka Kalrn Lrp8 Mapre3 Marcks Met Mfn1 Mfn2 Mir132 Mt3 Myo5b Nfatc4
Numb Numbl Obsl1 Opa1 Pafah1b1 Pak3 Parp6 Pias2 Ppp3ca Ptprd Ptprf Rab21 Rapgef2 Reln Sgk1 Sh3glb1 Slc30a1 Smad1 Srcin1 Ss18l1 Stau2 Tbc1d24 Tiam1 Tlx2 Trpc5
Trpc6 Vamp7 Wls Wnt5a Ywhah

GO term: regulation of dendrite morphogenesis
Any process that modulates the frequency, rate or extent of dendrite morphogenesis.
Identifier: GO:0048814
Parent terms: is a regulation of anatomical structure morphogenesis; is a regulation of dendrite development
Regulates: regulates dendrite morphogenesis
Child terms with annotated genes: negative regulation of dendrite morphogenesis (13); positive regulation of dendrite morphogenesis (68)
